GO term: catechol-containing compound metabolic process
Species: Candida parapsilosis CDC317
Database: Gene Ontology annotations
Description: The chemical reactions and pathways involving a compound containing a pyrocatechol (1,2-benzenediol) nucleus or substituent.
Identifier: GO:0009712
Parent terms: is a phenol-containing compound metabolic process
Aspect: biological process
Evidence codes: IEA electronic annotation

Genes annotated directly (1):
- HDX1: acts upstream of or within, IEA
